regulation of smooth muscle cell differentiation (GO:0051150)
Rattus norvegicus, miEAA, GO Annotations indirect mature

microRNAs (6):
- rno-miR-145-5p
- rno-miR-200a-3p
- rno-miR-9a-5p
- rno-miR-200c-3p
- rno-miR-200b-3p
- rno-miR-429
